microRNA set: ATHL1
Species: Homo sapiens
Database: miEAA, NPInter mature

microRNAs (1):
- hsa-miR-744-3p
